Haloperidol
Homo sapiens, Harmonizome dataset HMDB Metabolites of Enzymes

A compound composed of a central piperidine structure with hydroxy and p-chlorophenyl substituents at position 4 and an N-linked p-fluorobutyrophenone moiety. (Chemical Entities of Biological Interest Ontology, CHEBI_5613)

Link: http://www.hmdb.ca/metabolites/HMDB14645
Set type: metabolite
Association: protein-metabolite associations by manual literature curation
Measurement: association by literature curation

Genes (16):
- ABCB1 (ATP binding cassette subfamily B member 1)
- CBR1 (carbonyl reductase 1)
- CYP1A1 (cytochrome P450 family 1 subfamily A member 1)
- CYP1A2 (cytochrome P450 family 1 subfamily A member 2)
- CYP2C19 (cytochrome P450 family 2 subfamily C member 19)
- CYP2C9 (cytochrome P450 family 2 subfamily C member 9)
- CYP2D6 (cytochrome P450 family 2 subfamily D member 6 (gene/pseudogene))
- CYP3A4 (cytochrome P450 family 3 subfamily A member 4)
- CYP3A5 (cytochrome P450 family 3 subfamily A member 5)
- CYP3A7 (cytochrome P450 family 3 subfamily A member 7)
- DRD1 (dopamine receptor D1)
- DRD2 (dopamine receptor D2)
- DRD3 (dopamine receptor D3)
- GRIN2B (glutamate ionotropic receptor NMDA type subunit 2B)
- HTR2A (5-hydroxytryptamine receptor 2A)
- UGT1A9 (UDP glucuronosyltransferase family 1 member A9)
